Gene list: meningocele
Species: Homo sapiens
Database: Harmonizome dataset HPO Gene-Disease Associations
Link: http://compbio.charite.de/hpoweb/showterm?id=HP:0002435
Set type: phenotype
Association: gene-phenotype associations by mapping disease genes to disease phenotypes
Measurement: association by data aggregation

Genes (32):
- B3GALNT2 (beta-1,3-N-acetylgalactosaminyltransferase 2)
- BMPER (BMP binding endothelial regulator)
- DLL3 (delta like canonical Notch ligand 3)
- FKRP (fukutin related protein)
- FKTN (fukutin)
- FLNA (filamin A)
- FRAS1 (Fraser extracellular matrix complex subunit 1)
- FREM2 (FRAS1 related extracellular matrix 2)
- FUZ (fuzzy planar cell polarity protein)
- GMPPB (GDP-mannose pyrophosphorylase B)
- GRIP1 (glutamate receptor interacting protein 1)
- H19 (H19 imprinted maternally expressed transcript)
- HES7 (hes family bHLH transcription factor 7)
- IGF2 (insulin like growth factor 2)
- INPP5E (inositol polyphosphate-5-phosphatase E)
- KCNQ1OT1 (KCNQ1 opposite strand/antisense transcript 1)
- LARGE1 (LARGE xylosyl- and glucuronyltransferase 1)
- LFNG (LFNG O-fucosylpeptide 3-beta-N-acetylglucosaminyltransferase)
- MESP2 (mesoderm posterior bHLH transcription factor 2)
- NSDHL (NAD(P) dependent 3-beta-hydroxysteroid dehydrogenase NSDHL)
- OFD1 (OFD1 centriole and centriolar satellite protein)
- PAX3 (paired box 3)
- POMGNT1 (protein O-linked mannose N-acetylglucosaminyltransferase 1 (beta 1,2-))
- POMT1 (protein O-mannosyltransferase 1)
- POMT2 (protein O-mannosyltransferase 2)
- PORCN (porcupine O-acyltransferase)
- SC5D (sterol-C5-desaturase)
- TMEM216 (transmembrane protein 216)
- VANGL1 (VANGL planar cell polarity protein 1)
- VANGL2 (VANGL planar cell polarity protein 2)
- WNT7A (Wnt family member 7A)
- ZSWIM6 (zinc finger SWIM-type containing 6)
